Structure: adult mushroom body alpha-lobe
Species: Drosophila melanogaster
Database: Alliance of Genome Resources curated wild-type expression
Description: Subregion of the adult mushroom body vertical lobe (Ito et al., 2014). It is composed of the vertical branches of alpha/beta Kenyon cells (Ito et al., 2014).
Identifier: FBbt:00110657
Synonyms: adult alpha-lobe; alpha L; alpha-lobe of adult mushroom body
Parent terms: is a synaptic neuropil subdomain; is a mushroom body neuropil subdivision; part of vertical lobe of adult mushroom body
Child terms with annotated genes: mushroom body alpha lobe slice (2); mushroom body alpha lobe layer (5)

Genes expressed here (46):
- 14-3-3epsilon (14-3-3epsilon): (adult stage, in situ reporter)
- 14-3-3zeta (14-3-3zeta): (adult stage, immunohistochemistry) PMID:10454371
- amn (amnesiac): (adult stage, in situ reporter) PMID:21530258; (adult stage, in situ reporter) PMID:18395827
- DCP2 (Decapping protein 2): (adult stage, in situ reporter) PMID:23300696
- Delta (delta): (adult stage, in situ reporter) PMID:18395827
- dlg1 (discs large 1): (adult stage, in situ reporter)
- Dop1R2 (Dopamine 1-like receptor 2): (adult stage, immunohistochemistry) PMID:10454371; (adult stage, immunohistochemistry) PMID:8663989
- dpr10 (defective proboscis extension response 10): (adult stage, in situ reporter) PMID:26687361
- drk (downstream of receptor kinase): (adult stage, immunohistochemistry) PMID:19244537; (adult stage, immunohistochemistry) PMID:10454371
- drl (derailed): (pharate adult stage P8, immunohistochemistry) PMID:25981040; (adult stage, in situ reporter) PMID:9858681
- Drl-2 (Derailed 2): (pharate adult stage P8, immunohistochemistry) PMID:25981040
- Eaat2 (Excitatory amino acid transporter 2): (adult stage, in situ reporter) PMID:21484805
- Ent2 (Equilibrative nucleoside transporter 2): (adult stage, in situ reporter) PMID:20371825
- ey (eyeless): (P-stage, in situ reporter) PMID:10457015; (larval stage, in situ reporter) PMID:10457015; 4 more
- Fas2 (Fasciclin 2): (pupal stage, immunohistochemistry) PMID:12818174; (pharate adult stage P10, immunohistochemistry) PMID:12818174; 17 more
- for (foraging): (adult stage, immunohistochemistry) PMID:17640898
- fru (fruitless): (adult stage, in situ reporter) PMID:22140564
- gish (gilgamesh): (adult stage, immunohistochemistry) PMID:20826312
- Gprk2 (G protein-coupled receptor kinase 2): (adult stage, immunohistochemistry) PMID:9217001
- hec (hector): (adult stage, in situ reporter) PMID:22140564
- lilli (lilliputian): (adult stage, in situ reporter) PMID:10784450
- lncRNA:let7C (let-7 Complex): (adult stage, in situ reporter) PMID:23160410
- Mef2 (Myocyte enhancer factor 2): (adult stage, in situ reporter) PMID:17196534; (adult stage, in situ reporter) PMID:19144841; 4 more
- mir-let7 (let-7): (adult stage, in situ reporter) PMID:23160410
- nemy (no extended memory): (adult stage, in situ reporter) PMID:19064935
- neur (neuralized): (adult stage, in situ reporter) PMID:20702697
- Nmdar1 (NMDA receptor 1): (day 10 of adulthood, immunohistochemistry) PMID:20370889; (adult stage A1, immunohistochemistry) PMID:20370889
- Nrg (Neuroglian): (adult stage, immunohistochemistry) PMID:21389050
- Oamb (Octopamine receptor in mushroom bodies): (adult stage, immunohistochemistry) PMID:10454371
- Optix (optix): (adult stage, in situ reporter) PMID:18395827
- orb2 (orb2): (adult stage, in situ reporter) PMID:23083740
- Pka-C1 (Protein kinase, cAMP-dependent, catalytic subunit 1): (adult stage, immunohistochemistry) PMID:8352940; (adult stage, immunohistochemistry) PMID:10454371
- Pka-R2 (Protein kinase, cAMP-dependent, regulatory subunit type 2): (adult stage, immunohistochemistry) PMID:10454371
- ple (pale): (adult stage, in situ reporter) PMID:27618265; (adult stage, in situ reporter) PMID:18205208
- prt (portabella): (adult stage, immunohistochemistry) PMID:22017990
- Rdl (Resistant to dieldrin): (adult stage, immunohistochemistry) PMID:18093529
- rsh (radish): (adult stage, immunohistochemistry) PMID:17088531
- rut (rutabaga): (adult stage, immunohistochemistry) PMID:10454371
- scb (scab): (adult stage, immunohistochemistry) PMID:9461212; (adult stage, in situ reporter) PMID:20702697
- scrib (scribble): (adult stage, immunohistochemistry) PMID:27263975; (adult stage, in situ reporter) PMID:27263975
- Sema1a (Semaphorin 1a): (pupal stage P6, immunohistochemistry) PMID:12436113; (pharate adult stage P11(i), immunohistochemistry) PMID:12436113; 7 more
- Slob (Slowpoke binding protein): (adult stage, in situ reporter) PMID:24133277
- Tab2 (TAK1-associated binding protein 2): (pupal stage P5, in situ reporter) PMID:10454375; (adult stage, in situ reporter) PMID:19646879; 4 more
- TER94 (Transitional endoplasmic reticulum 94): (adult stage, immunohistochemistry) PMID:9639875
- VGlut (Vesicular glutamate transporter): (adult stage, immunohistochemistry) PMID:18302156; (adult stage, in situ reporter) PMID:18302156
- yin (yin): (adult stage, immunohistochemistry) PMID:9730971

Further genes annotated to more specific terms (1):
DAT
